Organism: Homo sapiens
Source: Harmonizome dataset DisGeNET Gene-Disease Associations
Set type: disease
Association: gene-disease associations curated from genetic association studies
Measurement: genetic association by data aggregation from genome-wide association and other genetic association studies

Genes (11):
HFE, VDR, ALAD, NQO1, EP300, QDPR, XPO5, MT4, MMP9, SLC6A1, XRCC3

Gene set: Lead Poisoning
Link: https://www.disgenet.org/browser/0/1/0/C0751859
